Neutrophil Lung Human
Homo sapiens, Enrichr library CellMarker 2024

Set type: marker genes of a cell type
Resource: http://bio-bigdata.hrbmu.edu.cn/CellMarker/

Genes (16):
CEACAM8, CSF3R, CXCL8, FCGR1A, FCGR3A, FCGR3B, FUT4, G0S2, HSPA6, IL1R2, IL1RN, LCN2, LYN, RSAD2, S100A8, S100A9
